arachidonate 5-lipoxygenase activity
Xenopus tropicalis, Gene Ontology annotations

Catalysis of the reaction: (5Z,8Z,11Z,14Z)-eicosatetraenoate + O2 = H2O + leukotriene A4.

Identifier: GO:0004051
Parent terms: is a oxidoreductase activity, acting on single donors with incorporation of molecular oxygen, incorporation of two atoms of oxygen
Aspect: molecular function
Evidence codes: IBA biological aspect of ancestor; IEA electronic annotation

Genes annotated directly (1):
- alox5 (arachidonate 5-lipoxygenase): enables, IEA; IBA
